Organism: Xenopus laevis
Source: Alliance of Genome Resources disease annotations
Evidence codes: IEA electronic annotation

Associated genes (2):
- tsc1.L (TSC complex subunit 1 L homeolog): implicated via orthology, IEA based on TSC1 (Hsa)
- tsc1.S (TSC complex subunit 1 S homeolog): implicated via orthology, IEA based on TSC1 (Hsa)

Disease: tuberous sclerosis 1
A tuberous sclerosis that is characterized by hamartomas in multiple organ systems and has material basis in heterozygous mutation in the TSC1 gene on chromosome 9q34.
Identifier: DOID:0080324
Synonyms: TSC1
Parent terms: is a tuberous sclerosis
